NEK8 (NIMA related kinase 8)
Homo sapiens, KEA3, Cheng.PPI library

Content: binding partners compiled by Cheng and colleagues

Interacting proteins (8):
ABL1, ACVR1, BICD2, CSN2, FYN, GRB2, NCK1, TGFBR1
